PD129850
Homo sapiens, Probes & Drugs

Targets (6):
- APP (amyloid beta precursor protein): biochemical pActivity 6.86; cellular pActivity 5.17
- CAMK2A (calcium/calmodulin dependent protein kinase II alpha): biochemical pActivity 4.84
- PRKCD (protein kinase C delta): biochemical pActivity 4.94
- PRKCE (protein kinase C epsilon): biochemical pActivity 4.93
- PRKCQ (protein kinase C theta): biochemical pActivity 5.5
- PTGS2 (prostaglandin-endoperoxide synthase 2): biochemical pActivity 4.97
